Organism: Homo sapiens
Source: Harmonizome dataset CTD Gene-Chemical Interactions
Set type: chemical
Association: gene-chemical associations by manual literature curation
Measurement: association by literature curation

Genes (9):
- CXCL10 (C-X-C motif chemokine ligand 10)
- RELA (RELA proto-oncogene, NF-kB subunit)
- IL6 (interleukin 6)
- TNF (tumor necrosis factor)
- PTGS2 (prostaglandin-endoperoxide synthase 2)
- NOS2 (nitric oxide synthase 2)
- MAP3K7 (mitogen-activated protein kinase kinase kinase 7)
- NFKBIA (NFKB inhibitor alpha)
- NFKBIB (NFKB inhibitor beta)

Gene list: labdanolic acid methyl ester
Link: http://ctdbase.org/detail.go?type=chem&acc=C570295
